# right atrial isomerism

Organism: Drosophila melanogaster
Source: Alliance of Genome Resources disease annotations
Evidence codes: IEA electronic annotation

A visceral heterotaxy that is characterized by complete atrioventricular septal defect with a common atrium and univentricular AV connection, total anomalous pulmonary drainage, and transposition or malposition of the great arteries and that has material basis in homozygous mutation in the GDF1 gene on chromosome 19p12.

Associated genes (2):
- put (punt): implicated via orthology, IEA based on Acvr2b (Mmu)
- opa (odd paired): implicated via orthology, IEA based on zic3 (Dre)

Identifier: DOID:0060856
Synonyms: Ivemark syndrome; right atrial isomerisms; right atrial isomerism with asplenia
Parent terms: is a visceral heterotaxy; is a autosomal recessive disease
